# Med8 (mediator complex subunit 8)

Organism: Mus musculus
Source: TFLink, small-scale evidence

Targets (1):
- Fabp4 (fatty acid binding protein 4, adipocyte): inferred by curator [TRRUST]; PMID 20194623, 29087512
